Organism: Xenopus laevis
Source: Gene Ontology annotations
Aspect: molecular function
Evidence codes: IEA electronic annotation

Genes annotated directly (1):
- jmjd7.S (jumonji domain containing 7 S homeolog): enables, IEA

GO term: peptidyl-lysine 3-dioxygenase activity
Catalysis of the reaction: protein L-lysine + 2-oxoglutarate + O2 = protein 3-hydroxy-L-lysine + succinate + CO2.
Identifier: GO:0106155
Parent terms: is a 2-oxoglutarate-dependent dioxygenase activity; is a catalytic activity, acting on a protein
